GO term: podosome ring
Species: Mus musculus
Database: Gene Ontology annotations
Description: The ring structure surrounding the podosome core, containing proteins such as vinculin and talin.
Identifier: GO:0061826
Parent terms: is a cellular anatomical structure; part of podosome
Aspect: cellular component
Evidence codes: IDA direct assay; ISO sequence orthology

Genes annotated directly (2):
- Arpc2 (actin related protein 2/3 complex, subunit 2): located in, ISO
- Vcl (vinculin): located in, IDA PMID:27505886
